Gene list: Gitelman Syndrome
Species: Homo sapiens
Database: Harmonizome dataset DisGeNET Gene-Disease Associations
Description: OMIM mapping confirmed by DO. [SN]. (Human Disease Ontology, DOID_0050450)
Link: https://www.disgenet.org/browser/0/1/0/C0268450
Set type: disease
Association: gene-disease associations curated from genetic association studies
Measurement: genetic association by data aggregation from genome-wide association and other genetic association studies

Genes (25):
AGT, DBP, NOS3, STK39, SLC12A3, PTGS2, SLC12A1, PTH, WNK4, CABIN1, PPP1R12A, PVALB, ARHGEF25, KCNJ1, TRPV5, BEST1, CASR, SCN5A, TSC1, RGS2, TESC, CLCNKB, DMD, REN, ACTB
